carboxy-lyase activity (GO:0016831)
Caenorhabditis elegans, WormEnrichr library GO Molecular Function GeneRIF Predicted zscore

Set type: genes predicted for the term from their co-expression with genes already linked to it

Genes (200):
aagr-1, aagr-2, abhd-3.1, acer-1, aco-2, acox-1.4, acp-6, acs-1, acs-11, acs-19, ads-1, adsl-1, aldo-1, alh-1, alh-11, alh-6, asg-2, asp-3, asp-4, asp-5, atic-1, B0303.11, bckd-1A, bckd-1B, bre-3,
C01B10.3, C05D2.8, C23H3.2, C31H5.6, C32F10.8, C34H4.2, C39E9.8, C46G7.2, catp-7, cest-25, cest-31, clec-1, clec-160, clec-186, clec-50, clec-62, clec-63, clec-65, cpr-4, cpr-6, ctsa-1.1, cyn-1, cyp-33C9, cyp-37A1, dhs-3,
dlat-1, dlst-1, dpf-5, ech-5, ech-7, elo-1, enol-1, etfb-1, exc-15, F16B4.4, F25B5.3, F25E2.2, F32H5.1, F35C8.5, F37C4.5, F38B6.4, F40A3.3, F56A11.5, far-8, fat-2, fat-4, fat-5, fat-6, fpn-1.1, fshr-1,
gba-1, gcst-1, gdh-1, ges-1, glt-1, got-2.2, gpd-2, gpd-3, gpdh-3, gst-26, gsy-1, gta-1, H06H21.8, hacd-1, hpo-15, hxk-2, idhg-2, ipgm-1, ivd-1, ivns-1, K02D10.1, K12H4.7, kat-1, kola-5, lbp-6,
lec-6, let-754, lhgd-1, lipl-5, lron-7, ltah-1.2, lys-8, M28.10, mdh-1, mdh-2, men-1, mmad-1, mmcm-1, mop-25.1, nas-9, nceh-1, ndab-1, ndg-4, nduf-6, nduf-9, nex-1, nhr-80, nspc-14, nspc-9, nspg-6,
nspg-7.1, oatr-1, obr-1, ola-1, pacs-1, pas-7, pdhb-1, pdhk-2, pept-3, pes-9, pfas-1, pfk-1.1, pgk-1, pgm-1, pmt-1, pnk-1, prel-3, ptr-13, ptr-24, pyc-1, R09F10.1, R10H10.3, R31.2, rpl-14, rps-11,
rps-18, rps-3, spig-11, spl-1, spp-1, spp-14, spp-5, sptl-1, str-176, sucl-2, T02C5.1, T04F8.8, T06E6.10, T10B5.7, T21C9.6, T21H3.1, T25B9.9, tald-1, tba-4, thn-2, tkt-1, tpi-1, tre-2, tre-3, tre-4,
ttr-24, ttr-41, ttr-44, ttr-46, tyr-4, ubq-2, unc-27, VF13D12L.3, vha-6, W01A11.1, Y37D8A.2, Y37E3.17, Y43C5A.2, Y47G6A.22, Y49E10.16, Y69A2AR.18, Y69H2.3, Y73B6BL.31, Y7A5A.1, zipt-2.1, ZK1320.2, ZK1320.3, ZK1320.9, ZK1321.4, zmp-4
